Organism: Homo sapiens
Source: Enrichr library DisGeNET
Set type: genes associated with a disease
Resource: https://www.disgenet.org

Genes (33):
- APC (APC regulator of Wnt signaling pathway)
- CASR (calcium sensing receptor)
- TSC1 (TSC complex subunit 1)
- MIR296 (microRNA 296)
- PRUNE2 (prune homolog 2 with BCH domain)
- UCHL1 (ubiquitin C-terminal hydrolase L1)
- GSK3B (glycogen synthase kinase 3 beta)
- CCND1 (cyclin D1)
- CDKN2C (cyclin dependent kinase inhibitor 2C)
- MIR517C (microRNA 517c)
- TCHP (trichoplein keratin filament binding)
- AIP (AHR interacting HSP90 co-chaperone)
- APOB (apolipoprotein B)
- RET (ret proto-oncogene)
- CDKN1B (cyclin dependent kinase inhibitor 1B)
- CDC73 (cell division cycle 73)
- TP53 (tumor protein p53)
- MMP2 (matrix metallopeptidase 2)
- MIR30B (microRNA 30b)
- FGFR1 (fibroblast growth factor receptor 1)
- HPT (hypoparathyroidism)
- EZH2 (enhancer of zeste 2 polycomb repressive complex 2 subunit)
- MIR126 (microRNA 126)
- THRAP3 (thyroid hormone receptor associated protein 3)
- MEN1 (menin 1)
- PTH (parathyroid hormone)
- EIF4EBP3 (eukaryotic translation initiation factor 4E binding protein 3)
- APP (amyloid beta precursor protein)
- TERT (telomerase reverse transcriptase)
- PRKAR1A (protein kinase cAMP-dependent type I regulatory subunit alpha)
- PTHLH (parathyroid hormone like hormone)
- RIMS2 (regulating synaptic membrane exocytosis 2)
- BRCA2 (BRCA2 DNA repair associated)

Gene set: Parathyroid Gland Adenocarcinoma
